# protein tyrosine/threonine phosphatase activity

Organism: Canis lupus familiaris
Source: Gene Ontology annotations
Aspect: molecular function
Evidence codes: IBA biological aspect of ancestor; IEA electronic annotation

Catalysis of the reactions: protein threonine phosphate + H2O = protein threonine + phosphate; and protein tyrosine phosphate + H2O = protein tyrosine + phosphate.

Genes annotated directly (5):
- DUSP10 (dual specificity phosphatase 10): enables, IBA; IEA
- DUSP16 (dual specificity phosphatase 16): enables, IBA; IEA
- DUSP6 (dual specificity phosphatase 6): enables, IBA; IEA
- DUSP8 (dual specificity phosphatase 8): enables, IEA
- DUSP9 (dual specificity phosphatase 9): enables, IEA

Identifier: GO:0008330
Parent terms: is a phosphoprotein phosphatase activity
